Organism: Homo sapiens
Source: DisGeNET, all sources
Class: Finding

Score 0.1 to 0.3 (26):
C1S, COL1A1, COL1A2, COL3A1, COL5A1, COL5A2, COL7A1, DSP, HFE, ITGA6, ITGA3, ITGB4, JUP, MMP1, PDGFRB, PKP1, PLEC, PRKACA, UROD, ADAMTS2, ZMPSTE24, EXPH5, KLHL24, FERMT1, CHST14,
B3GALT6

Disease: Fragile skin
UMLS: C0241181
